# spinal cord lumbar region

Organism: Mus musculus
Source: Alliance of Genome Resources curated wild-type expression
Aspect: anatomical structure

Genes expressed here (86):
- Ache (acetylcholinesterase): (TS25, RNA in situ) PMID:9223334; (TS28, RNA in situ) PMID:9223334
- Adgrl2 (adhesion G protein-coupled receptor L2): (TS22, RNA in situ) PMID:33996801
- Aif1 (allograft inflammatory factor 1): (TS28, immunohistochemistry) PMID:27418600; (TS28, immunohistochemistry) PMID:26604141
- Amhr2 (anti-Mullerian hormone type 2 receptor): (TS20, immunohistochemistry) PMID:19359476; (TS22, immunohistochemistry) PMID:19359476
- Aqp4 (aquaporin 4): (TS28, immunohistochemistry) PMID:36769371; (TS27, immunohistochemistry) PMID:36769371
- Calca (calcitonin/calcitonin-related polypeptide, alpha): (TS28, immunohistochemistry) PMID:24027274; (TS28, immunohistochemistry) PMID:18455988
- Chat (choline O-acetyltransferase): (TS21, immunohistochemistry) PMID:21651972; (TS20, immunohistochemistry) PMID:21651972; 2 more
- Crabp1 (cellular retinoic acid binding protein I): (TS22, RNA in situ) PMID:10449983; (TS20, RNA in situ) PMID:10449983
- Crabp2 (cellular retinoic acid binding protein II): (TS22, RNA in situ) PMID:10449983; (TS20, RNA in situ) PMID:10449983
- Efnb2 (ephrin B2): (TS20, RNA in situ) PMID:27568519
- Epha3 (Eph receptor A3): (TS20, RNA in situ) PMID:27568519
- Epha4 (Eph receptor A4): (TS20, RNA in situ) PMID:27568519
- Epha5 (Eph receptor A5): (TS20, RNA in situ) PMID:27568519
- Etv1 (ets variant 1): (TS21, RNA in situ) PMID:15869472
- Etv4 (ets variant 4): (TS21, RNA in situ) PMID:15869472; (TS21, immunohistochemistry) PMID:41053290
- F2r (coagulation factor II thrombin receptor): (TS28, RT-PCR) PMID:10952021; (TS28, immunohistochemistry) PMID:10952021
- Fos (Fos proto-oncogene, AP-1 transcription factor subunit): (TS28, immunohistochemistry) PMID:36028316
- Foxb1 (forkhead box B1): (TS21, knock-in reporter) PMID:9136764; (TS26, knock-in reporter) PMID:9136764
- Foxp1 (forkhead box P1): (TS21, immunohistochemistry) PMID:41053290
- Gbx1 (gastrulation brain homeobox 1): (TS22, RNA in situ) PMID:33996801
- Gfap (glial fibrillary acidic protein): (TS28, immunohistochemistry) PMID:26604141; (TS28, immunohistochemistry) PMID:27418600; 1 more
- Gfra1 (glial cell line derived neurotrophic factor family receptor alpha 1): (TS21, RNA in situ) PMID:10864957
- Gfra2 (glial cell line derived neurotrophic factor family receptor alpha 2): (TS21, RNA in situ) PMID:10864957
- Gpnmb (glycoprotein (transmembrane) nmb): (TS28, RT-PCR) PMID:27418600
- Gpr26 (G protein-coupled receptor 26): (TS22, RNA in situ) PMID:33996801
- Hoxa10 (homeobox A10): (TS23, RNA in situ) PMID:16495162; (TS20, RNA in situ) PMID:16495162; 1 more
- Hoxc10 (homeobox C10): (TS23, knock-in reporter) PMID:16495162; (TS23, RNA in situ) PMID:16495162; 4 more
- Hoxd10 (homeobox D10): (TS21, RNA in situ) PMID:16495162; (TS23, RNA in situ) PMID:16495162; 1 more
- Hspb1 (heat shock protein family B (small) member 1): (TS28, RT-PCR) PMID:27418600
- Isl1 (ISL1 transcription factor, LIM/homeodomain): (TS20, immunohistochemistry) PMID:21651972; (TS23, RNA in situ) PMID:10864957; 6 more
- Isl2 (insulin related protein 2 (islet 2)): (TS21, immunohistochemistry) PMID:10864957
- Lgals1 (lectin, galactose binding, soluble 1): (TS28, RT-PCR) PMID:27418600
- Lgals3 (lectin, galactose binding, soluble 3): (TS28, RT-PCR) PMID:27418600
- Lhx1 (LIM homeobox protein 1): (TS21, immunohistochemistry) PMID:41053290; (TS22, RNA in situ) PMID:33996801
- Lhx5 (LIM homeobox protein 5): (TS22, RNA in situ) PMID:33996801
- Lypd1 (Ly6/Plaur domain containing 1): (TS20, RNA in situ) PMID:16236524
- Msi2 (musashi RNA-binding protein 2): (TS28, immunohistochemistry) PMID:11588182
- Nefm (neurofilament, medium polypeptide): (TS26, immunohistochemistry) PMID:25176044
- Nkx2-2 (NK2 homeobox 2): (TS20, immunohistochemistry) PMID:35210288
- Nrp1 (neuropilin 1): (TS21, RNA in situ) PMID:15869472
- Nrp2 (neuropilin 2): (TS21, RNA in situ) PMID:15869472
- Ntn1 (netrin 1): (TS20, RNA in situ) PMID:35210288; (TS23, RNA in situ) PMID:35210288
- Phox2a (paired-like homeobox 2a): (TS24, RNA in situ) PMID:24027274
- Plxna1 (plexin A1): (TS21, RNA in situ) PMID:15869472
- Plxna2 (plexin A2): (TS21, RNA in situ) PMID:15869472
- Plxna3 (plexin A3): (TS21, RNA in situ) PMID:15869472
- Plxna4 (plexin A4): (TS21, RNA in situ) PMID:15869472
- Pmp22 (peripheral myelin protein 22): (TS28, RT-PCR) PMID:27418600
- Prkcg (protein kinase C, gamma): (TS28, immunohistochemistry) PMID:24027274
- Rarb (retinoic acid receptor, beta): (TS22, RNA in situ) PMID:10449983
- Rbfox3 (RNA binding protein, fox-1 homolog (C. elegans) 3): (TS28, immunohistochemistry) PMID:35210288
- Rbp1 (retinol binding protein 1, cellular): (TS22, RNA in situ) PMID:10449983; (TS20, RNA in situ) PMID:10449983
- Ret (ret proto-oncogene): (TS23, RNA in situ) PMID:10864957; (TS21, RNA in situ) PMID:10864957; 1 more
- Rnd3 (Rho family GTPase 3): (TS22, knock-in reporter) PMID:21552537
- Robo2 (roundabout guidance receptor 2): (TS22, RNA in situ) PMID:33996801
- Rxrg (retinoid X receptor gamma): (TS22, RNA in situ) PMID:10449983
- Sall3 (spalt like transcription factor 3): (TS22, RNA in situ) PMID:33996801
- Sema3a (sema domain, immunoglobulin domain (Ig), short basic domain, secreted, (semaphorin) 3A): (TS20, RNA in situ) PMID:15869472; (TS21, RNA in situ) PMID:15869472
- Sema3b (sema domain, immunoglobulin domain (Ig), short basic domain, secreted, (semaphorin) 3B): (TS21, RNA in situ) PMID:15869472
- Sema3c (sema domain, immunoglobulin domain (Ig), short basic domain, secreted, (semaphorin) 3C): (TS21, RNA in situ) PMID:15869472; (TS20, RNA in situ) PMID:15869472
- Sema3d (sema domain, immunoglobulin domain (Ig), short basic domain, secreted, (semaphorin) 3D): (TS21, RNA in situ) PMID:15869472
- Sema3e (sema domain, immunoglobulin domain (Ig), short basic domain, secreted, (semaphorin) 3E): (TS20, RNA in situ) PMID:15869472; (TS21, RNA in situ) PMID:15869472
- Sema3f (sema domain, immunoglobulin domain (Ig), short basic domain, secreted, (semaphorin) 3F): (TS21, RNA in situ) PMID:15869472
- Sema4b (sema domain, immunoglobulin domain (Ig), transmembrane domain (TM) and short cytoplasmic domain, (semaphorin) 4B): (TS21, RNA in situ) PMID:15869472
- Sema4d (sema domain, immunoglobulin domain (Ig), transmembrane domain (TM) and short cytoplasmic domain, (semaphorin) 4D): (TS21, RNA in situ) PMID:15869472
- Sema4f (sema domain, immunoglobulin domain (Ig), TM domain, and short cytoplasmic domain): (TS21, RNA in situ) PMID:15869472; (TS20, RNA in situ) PMID:15869472
- Sema5a (sema domain, seven thrombospondin repeats (type 1 and type 1-like), transmembrane domain (TM) and short cytoplasmic domain, (semaphorin) 5A): (TS20, RNA in situ) PMID:15869472; (TS21, RNA in situ) PMID:15869472
- Sema6a (sema domain, transmembrane domain (TM), and cytoplasmic domain, (semaphorin) 6A): (TS21, RNA in situ) PMID:15869472
- Sema6c (sema domain, transmembrane domain (TM), and cytoplasmic domain, (semaphorin) 6C): (TS21, RNA in situ) PMID:15869472
- Sema7a (sema domain, immunoglobulin domain (Ig), and GPI membrane anchor, (semaphorin) 7A): (TS21, RNA in situ) PMID:15869472
- Set (SET nuclear proto-oncogene): (TS26, RNA in situ) PMID:10847589
- Slc12a2 (solute carrier family 12, member 2): (TS25, western) PMID:31868588
- Slc12a5 (solute carrier family 12, member 5): (TS25, western) PMID:31868588
- Slc17a6 (solute carrier family 17 (sodium-dependent inorganic phosphate cotransporter), member 6): (TS28, RNA in situ) PMID:35210288; (TS24, RNA in situ) PMID:24027274
- Slc18a3 (solute carrier family 18 (vesicular monoamine), member 3): (TS23, RNA in situ) PMID:11156606; (TS26, RNA in situ) PMID:11156606; 1 more
- Slc32a1 (solute carrier family 32 (GABA vesicular transporter), member 1): (TS28, RNA in situ) PMID:35210288
- Smn1 (survival motor neuron 1): (TS28, immunohistochemistry) PMID:10655542
- Sqstm1 (sequestosome 1): (TS28, immunohistochemistry) PMID:26604141
- Sst (somatostatin): (TS28, RNA in situ) PMID:24027274
- Tac1 (tachykinin 1): (TS28, RNA in situ) PMID:24027274
- Tafa1 (TAFA chemokine like family member 1): (TS28, knock-in reporter) PMID:32123192
- Tlx3 (T cell leukemia, homeobox 3): (TS22, immunohistochemistry) PMID:33996801
- Trpv1 (transient receptor potential cation channel, subfamily V, member 1): (TS28, immunohistochemistry) PMID:18455988
- Tubb3 (tubulin, beta 3 class III): (TS26, immunohistochemistry) PMID:25176044
- Zfp106 (zinc finger protein 106): (TS28, RT-PCR) PMID:27418600
- Zic2 (zinc finger protein of the cerebellum 2): (TS22, RNA in situ) PMID:33996801

Identifier: EMAPA:37051
Parent terms: is a spinal cord region
